GO term: corticotrophin-releasing factor receptor activity
Species: Rattus norvegicus
Database: Gene Ontology annotations
Description: Combining with the corticotrophin-releasing factor family of ligands, including the urocortins, to initiate a change in cell activity.
Identifier: GO:0015056
Parent terms: is a G protein-coupled receptor activity
Aspect: molecular function
Evidence codes: IBA biological aspect of ancestor; IDA direct assay; IEA electronic annotation; ISO sequence orthology; ISS sequence or structural similarity

Genes annotated directly (2):
- Crhr1 (corticotropin releasing hormone receptor 1): enables, ISS; IBA; ISO
- Crhr2 (corticotropin releasing hormone receptor 2): enables, IDA PMID:8703220; IBA; IEA; ISO
